Organism: Caenorhabditis elegans
Source: WormEnrichr library GO Cellular Component AutoRIF Predicted zscore
Set type: genes predicted for the term from their co-expression with genes already linked to it

Genes (200):
abi-1, act-2, air-1, apx-1, ari-1.4, bath-30, bath-41, C04B4.2, C05C10.5, C08F8.3, C16C10.1, C16C8.12, C27C12.3, C27D9.1, C42C1.8, C48B4.9, C50B6.3, C50E3.5, car-1, cbd-1, ccz-1, cdc-25.1, cdc-48.1, ced-2, ced-3,
cey-2, cey-3, cgh-1, chin-1, cpb-3, cpg-1, cpna-3, cyb-2.1, cyb-2.2, cyk-7, D2030.8, daf-18, daz-1, deps-1, dvc-1, egg-3, egg-6, ent-5, era-1, F02E8.4, F07H5.10, F14H3.5, F23D12.2, F26G5.1, F31B9.3,
F32D1.7, F33E11.2, F35C11.5, F41G3.6, F46B6.5, F48A11.4, F52B5.2, F54D10.5, F55A11.7, F56C9.3, fbxa-170, fem-2, fem-3, fsn-1, gex-5, gla-3, gld-3, gldi-5, gln-6, glp-1, gls-1, gpd-1, gras-1, gyg-2, H04D03.2,
haps-1, hop-1, hpo-40, hxk-1, ifet-1, ima-2, inx-14, inx-22, K07A1.17, K09E3.7, K12D12.5, lin-54, lotr-1, marc-3, mbtr-1, meg-1, meg-2, meg-4, mei-1, memi-1, memi-2, memi-3, mex-1, mex-5, mex-6,
mina-1, mip-1, mip-2, mre-11, mrg-1, neg-1, nemp-1, npp-9, nse-1, num-1, nyn-2, oma-2, ooc-3, oops-1, pal-1, pdp-1, pgap-1, pgm-3, picc-1, pie-1, plin-1, plk-1, pos-1, pph-4.2, pqn-51,
prom-1, ptr-2, puf-11, puf-3, puf-5, puf-6, puf-7, pup-2, pzf-1, R02F2.4, R04D3.3, R05H10.3, rad-51, rad-54.L, ran-1, rcor-1, rde-3, rga-3, rnp-8, rpn-7, rpt-1, rpt-5, samp-1, set-14, sip-1,
skr-17, snpc-1.2, spat-1, spn-4, sqv-5, sqv-7, srdf-3, sun-1, sup-17, syp-5, T01C3.3, T09B9.1, T12G3.6, T13F2.6, T22D1.5, T24D1.3, T28D9.4, tbp-1, tbx-36, tdc-1, tdpt-1, tpxl-1, trcs-1, trcs-2, usip-1,
W02D9.4, W03C9.2, W05F2.3, W05F2.6, W06B4.1, wago-1, wdr-4, wdr-5.3, wee-1.3, xnd-1, xpo-2, Y18D10A.11, Y43E12A.3, Y50D4C.6, Y52E8A.2, Y73B6BL.23, Y75D11A.3, ZC53.1, zif-1, zipt-11, zipt-7.1, ZK616.5, ztf-8, zwl-1, zyg-11

Set: germ plasm (GO:0060293)
